# adult spiracle

Organism: Drosophila melanogaster
Source: FlyBase phenotype annotations (phenotypic class, or the anatomical structure affected)

Spiracle of the adult.

Genes whose perturbation gives this phenotype (3):
- ct (cut): ct<K> PMID:1821846
- pch (parched): pch<unspecified> PMID:29518377
- Egfr (Epidermal growth factor receptor): Egfr<f7> PMID:28306127; Egfr<top-CA> PMID:28306127

Identifier: FBbt:00003120
Parent terms: is a spiracle; part of adult tracheal system
